microRNA set: skeletal muscle fiber differentiation (GO:0098528)
Species: Mus musculus
Database: miEAA, GO Annotations indirect mature

microRNAs (40):
mmu-miR-466a-5p, mmu-miR-3082-5p, mmu-miR-669o-3p, mmu-miR-669a-3-3p, mmu-miR-297b-5p, mmu-miR-540-3p, mmu-miR-222-3p, mmu-miR-1928, mmu-miR-297c-5p, mmu-miR-466l-5p, mmu-miR-210-3p, mmu-miR-466e-5p, mmu-miR-466k, mmu-miR-297a-5p, mmu-miR-425-5p, mmu-miR-665-3p, mmu-miR-410-3p, mmu-miR-466d-5p, mmu-miR-17-5p, mmu-miR-329-3p, mmu-miR-1912-3p, mmu-miR-30b-5p, mmu-miR-30a-5p, mmu-miR-466p-5p, mmu-miR-221-3p,
mmu-miR-30d-5p, mmu-miR-543-3p, mmu-miR-1187, mmu-miR-384-5p, mmu-miR-466i-3p, mmu-miR-344e-3p, mmu-miR-694, mmu-miR-30c-5p, mmu-miR-126a-5p, mmu-miR-362-3p, mmu-miR-30e-5p, mmu-miR-466i-5p, mmu-miR-759, mmu-miR-344d-3p, mmu-miR-669a-3p
